# Low APGAR score

Organism: Homo sapiens
Source: Human Phenotype Ontology gene annotations

Genes with this phenotype in their diseases (6):
- PDHA1 (pyruvate dehydrogenase E1 subunit alpha 1): Pyruvate dehydrogenase E1-alpha deficiency (ORPHA:79243, frequent)
- LONP1 (lon peptidase 1, mitochondrial): Pyruvate dehydrogenase E1-alpha deficiency (ORPHA:79243, frequent)
- MTM1 (myotubularin 1): X-linked centronuclear myopathy (ORPHA:596, very frequent)
- ALDH7A1 (aldehyde dehydrogenase 7 family member A1): Pyridoxine-dependent-developmental and epileptic encephalopathy (ORPHA:3006, frequent)
- PNPO (pyridoxamine 5'-phosphate oxidase): Pyridoxamine-5-phosphate deficiency-developmental and epileptic encephalopathy (ORPHA:79096, frequent)
- PLPBP (pyridoxal phosphate binding protein): Pyridoxine-dependent-developmental and epileptic encephalopathy (ORPHA:3006, frequent)

Further genes annotated to more specific terms (14):
- FGFR3 (fibroblast growth factor receptor 3)
- HERC2 (HECT and RLD domain containing E3 ubiquitin protein ligase 2)
- MAGEL2 (MAGE family member L2)
- MCTP2 (multiple C2 and transmembrane domain containing 2)
- MKRN3 (makorin ring finger protein 3)
- MKRN3-AS1 (MKRN3 antisense RNA 1)
- NPAP1 (nuclear pore associated protein 1)
- PRPS1 (phosphoribosyl pyrophosphate synthetase 1)
- PWAR1 (Prader Willi/Angelman region RNA 1)
- PWRN1 (Prader-Willi region non-protein coding RNA 1)
- SNHG14 (small nucleolar RNA host gene 14)
- SNORD115-1 (small nucleolar RNA, C/D box 115-1)
- SNORD116-1 (small nucleolar RNA, C/D box 116-1)
- USP9X (ubiquitin specific peptidase 9 X-linked)

Identifier: HP:0030917
Parent terms: is a Abnormality of prenatal development or birth
Child terms with annotated genes: Low 1-minute APGAR score (15); Low 5-minute APGAR score (14)
